MYB57 binding targets (part 2 of 2)
Arabidopsis thaliana, Plant Cistrome DAP-seq (O'Malley et al. 2016)

Family: MYB
Product: myb domain protein 57
GEO sample: GSM1925458
Assay: DAP-seq on native, methylated leaf genomic DNA
Peaks: 12403
Target rule: peak summit from 1,000 bp upstream to 200 bp downstream of the gene start

Genes with a peak near their start, continued:
AT2G23520, ENDO5, AZI1, ACA9, AT3G52285, AT5G09500, CDKD1;1, AT3G28220, AT5G45790, AT3G26855, UBC1, AT4G21060, AT1G10220, AT1G53541, AT3G02790, AT5G65305, AT2G31850, NUDT6, ALMT1, RLK, IDD7, RSH3, AT3G18150, VSP1, DPD1,
AT4G25370, MOT1, AT2G29020, AT3G10300, CaS, AT5G51980, AT1G03570, PP2-B14, AT5G65550, DER1, PS2, SMAP1, AT1G18290, MYBR1, AFP2, POLA2, smB, AT4G14900, AT2G05915, MYB76, AT1G28090, AT5G37795, AT5G54030, AT5G10455, AT5G26620,
UMAMIT8, AT1G51130, AT2G46320, AT4G38780, CYP86A4, AT1G72510, CAP1, AT5G54830, AT1G80220, AT2G03200, AT5G17900, CLE26, AT1G76550, LGO, AT5G48420, AT1G75150, COPT6, AT5G50350, AT2G45300, AT5G53320, AT2G26860, AT1G78930, PHS1, AT1G05980, AT4G25210,
AT1G56520, AT3G16160, AT5G59790, GSL8, AT5G44990, AT4G00700, AT5G16730, ATH13, BUG22, AT2G28970, AT3G07425, AT2G32430, RGF6, HIS4, BETA-OHASE 1, HKL1, CPK23, AT4G28060, AT2G03140, U12, MDAR1, HCF101, OPR2, EDD1, AT1G77855,
SFGH, ROP1, PWD, AT1G79640, RRA2, AT3G14395, AT3G19184, AT1G15175, ARF11, AT3G05425, AT1G76170, ROC5, NFD4, AT3G31402, ABIL2, AT1G47530, CYP96A9, AT1G49570, AT2G20170, AT1G33925, AT1G64680, AT2G14290, CDEF1, AT1G56040, AT3G13590,
AT3G51390, AT5G59970, NIP7;1, HOS3-1, AT1G78640, AT3G07910, FRS4, AT4G35270, AT5G18450, PRORP3, FBA4, STO, AT3G52990, AT4G37380, AT5G50011, AT1G76065, VAMP726, AT1G58070, AGL55, AT4G23880, AT5G24820, AT3G44330, CNGC6, AT4G28405, CHIL,
PDIL1-2, AT3G50682, NF-YB5, AT3G62080, AT2G13125, AT5G10190, AT3G28155, AT3G05975, PDLP4, RTFL5, AT2G39650, CYP721A1, AT3G59840, AT1G61540, AT5G20260, AT5G10980, AT5G66780, ACT12, AT5G40630, AT5G16280, MIR169m, APS1, UMAMIT34, OCT6, MEMB11,
scpl42, AT3G26630, TSBtype2, AT5G38310, AT5G67200, AT3G28620, AT1G09220, GAD3, AT4G23080, AT3G44850, VEL1, EDS1, IMPA-7, AT1G62421, AT3G48840, AT3G57890, ASB1, CYP71A28, AT1G14040, AT1G13910, AT3G46300, MIR396b, AT1G10900, SOS4, AT3G48675,
AT2G25530, FAB1B, ABCB14, WLIM2a, PUM23, AT1G10410, AT3G13228, AT3G12850, AT3G60210, AT4G00160, LDL2, AT5G08200, AT2G43370, ESK1, AT4G34220, AT1G69360, AT5G49860, AT5G52130, AT5G27760, CRK37, AT1G61960, AT5G15200, AT5G08750, RKF3, AT5G19095,
AT5G03460, AT1G06100, AT2G04680, PYD1, NUDT8, FIB, AT4G30400, AT1G70340, AT1G53460, UBC14, AT3G44006, AT4G18930, CPK27, AT5G27970, XTH25, AT1G67950, WRKY12, CYP71B14, EMB1586, AT3G11800, CEP1, PIN7, AT3G20690, AT4G10613, TPPJ,
AT1G62050, EMB2762, AT1G60410, AT2G19350, VPS60.1, AT3G01085, SK20, AT1G62790, TPS1, AT4G31430, AT4G38040, SEC15A, AT4G16695, AT4G31960, AT2G41233, AT3G09980, AT1G79130, NPC5, DRP5A, AT4G23670, AT1G13880, AT3G03400, AT5G38960, AT3G49601, PRORP1,
AT2G20150, AT4G06639, AT1G65090, TKI1, AT3G14730, AT5G57655, AT2G03230, AT3G02065, HSF4, AT3G15180, AT2G11851, AT3G10015, CcdA, TLP1, AT5G01010, ARO3, AT5G60320, AT5G03406, AT5G41730, AT1G67700, AT3G26950, CRR7, AT2G30925, LSU3, AT4G15990,
AT5G56770, AT5G26220, AT4G23885, AT5G39520, MTM1, VFB3, CIPK4, AT2G22807, MGP3, AT4G38730, AT3G04960, AT1G33811, AT5G58980, AT5G14720, AT4G12500, LPPgamma, AT3G05050, OFP5, AT1G66310, RARE1, NRT1.1, DHNAT2, AT1G77270, WRKY65, AT5G23840,
AT1G29160, NF-YA7, NOP56, AT2G40290, AT3G49060, FCA, AT1G75560, POLD3, AT5G55290, IDD5, ADT4, AT1G63580, GSTU20, AT3G04540, AT2G39500, AT3G61389, CYP82F1, RPS5, AT1G61300, TCP9, AHA10, AT5G65205, AT2G42310, AT3G09975, AT3G17370,
SYP122, PIP3, AT4G19645, AT1G21090, AT1G64890, AT2G32150, AT3G46880, AT3G04220, MCM3, AT5G39600, AT5G41270, SPPA, AT2G24040, AT4G36640, AT2G01800, AT5G39020, AT2G42760, AT5G33399, AT4G15710, CWINV5, AT1G06923, AT2G33840, AT5G44375, A/N-InvB, MIR158b,
AT1G12211, AT3G44785, ARO1, AT1G11380, AT4G24130, AT5G22920, G3Pp5, AT1G06000, RGS1, AT1G80550, AT3G21980, DL1E, AT1G30080, PUP3, PPAN, AT1G76960, AT3G22275, AT1G12570, AT5G43066, LysoPL2, AT3G10526, NRP2, AT3G44610, AT1G02890, BAG6,
PRS2, AT2G28540, AT5G15430, UXS1, ACR7, PPOX, AT2G20970, DFL2, AT3G13880, NAC074, TBL38, AT4G39970, AT1G69252, AT5G44220, AT4G24810, AT2G04370, AT2G45340, AT5G36210, AT1G23640, HMA1, AT4G30660, AHL22, SGR4, XTH3, AT2G20725,
AT1G52820, GLC, ROPGEF11, PHIP1, AT5G63740, AT5G39850, LPPbeta, AT2G26160, EMB2745, ARAC5, AT4G26650, SDG40, AT1G57906, AT1G02260, AT3G49450, SERAT2;2, AT2G24592, AT5G17190, AT2G03490, ACR12, AT5G49350, AT5G64250, iqd8, AT1G24405, RUS6,
AT5G04310, AT5G40150, AT3G50420, AT3G57200, AT1G31040, AT4G14200, NAI1, AT1G56130, TSL, SAC52, AT3G23310, AT1G16950, RPS5B, AT5G46150, SMT3, AT1G10417, AT3G50800, MKK5, RGTA1, AT3G58200, SCPL49, AT1G15180, AT2G29360, CYP716A1, LTA3,
RPS15AD, AT1G35333, MBR2, CIPK2, RAN2, AT3G09050, CYP98A3, AT4G28290, LNG2, PES2, HCD1, AT1G10750, AT3G22160, AT5G35375, BASS2, AT3G52230, AT3G54366, LEA, EXO70A2, MFP2, IPMI1, ALG12, GolS10, AT5G63820, AT1G26940,
AT4G05040, AT3G11810, AT1G22000, AT5G62210, AT1G67850, UMAMIT6, MIR404, AT3G50280, AT5G25960, AT3G62380, AT5G61865, CYP94B3, AT1G79600, AT3G46110, AGD2, AT1G11050, FAR1, AT3G59450, AT5G23170, AT4G05475, ABCG6, AT1G08280, BPM4, IRX14, AT4G39756,
AT1G10280, FLR1, MC2, AT3G22345, Pol{lambda}, AT1G09290, ENODL11, AT2G32210, AT3G02880, TET14, SK3, MIR839, DRT101, KUP9, AT2G28105, AT2G20380, AT5G41685, AT3G51560, AT5G66650, PSD3, AT3G13160, ARF3, MGP1, OTP85, HSF3,
AT3G17500, AT1G34350, AT2G44250, AT5G19729, MYB54, ADL6, ATI2, RAP2.4, CDC27a, AT3G21330, AT4G19360, AT2G21630, AT5G33806, arpc2b, AT5G60840, AT3G27415, AT2G40230, AT2G43700, AT4G33910, AT4G39110, AT2G03570, AT5G45060, CP33, MIR838, AT1G77010,
AT3G13674, AT2G19050, WLIM1, AT1G17285, LBD1, AT1G11230, AT3G12170, TRM33, NRT2.7, AT5G64500, AT4G29550, AT3G28216, AT2G30350, PEPR2, AT4G35030, AT4G02660, MIR171c, AT1G79540, MIR169g, UXS3, NADK3, NPSN11, AT3G27930, ATG2, AT2G30720,
CRLK2, AT2G17880, AT3G07350, CP12-3, 4CL1, PAH1, AT1G57610, PSD2, AT1G54050, ABCG18, AT3G57480, AT3G04440, AT5G47430, MINE1, AT3G51710, AT3G60286, AT3G25870, AT3G15350, AT5G03668, AT2G03110, PIP1;4, AT1G01490, PANK2, AT5G54990, AT4G05170,
AT3G05390, AT1G19710, AT3G27410, AT1G15405, AT3G01980, RGP4, AT1G28510, AT1G73530, EMB175, AT4G38790, APRR2, CYP86A2, GUS1, AT4G00755, AT4G14368, AT2G46120, AT2G18917, COQ3, LCR7, AT3G46350, emb2746, AT1G03560, AT3G22750, MAF1, AT1G29110,
AT3G15630, IQD13, FRS9, AT2G12475, SOL1, NGA2, AT3G62270, AT1G48570, AT2G38870, ALA2, AT5G58540, SUT4, AT1G61690, UBC19, AT4G28030, AT5G63710, AT1G35420, AT1G58242, AT4G00590, TIM9, FIP1, ACP1, GATL6, MKK7, DGAT2,
AT1G73810, MAPKKK18, KCS13, AT5G19730, ARF19, AT2G18890, SQP1, PKp3, ABCB20, AT1G56385, AT1G56310, ATERDJ3B, GPX1, AT3G51350, AT4G03420, AT3G20557, AT3G01142, AT3G52260, VAMP721, AT5G23750, SPI, TET16, AT5G16070, AT4G15955, FC2,
CIPK18, AT4G39820, AT5G01850, AT1G28720, AT2G15630, AT5G05820, AT5G05830, ftsh3, AT2G18240, APX5, AT4G22050, Mik, BIR6, AT3G16310, AT3G27630, LETM2, AT4G02940, AT1G66480, PRORP2, AT1G48450, NAS4, CP31B, AT5G01020, AT2G18150, AT3G14600,
EIF4B1, SRS6, AT5G14240, AT1G09575, DIM1B, AT5G27340, AT4G11950, MRH1, HIRA, G18F, AT1G24230, HMGB4, AT4G08176, AT4G25320, POM1, AT1G22230, AT3G60050, AT3G60370, AT1G60095, AT3G54363, AT3G47347, MS1, AT4G37080, AT3G26440, OBF5,
AT2G29060, AT1G23300, STR18, AT1G47300, AT3G16552, AT4G15960, AT5G43185, AT1G68030, LCR9, RPA32B, AT5G30495, AT5G20290, AT4G01790, AT3G61410, AT2G40240, AT5G57820, AT5G56365, GATL10, AT4G26240, AT2G05830, AT1G49650, AT3G13677, AT1G72410, AT2G36330, AT3G57100,
AT1G01830, AT2G07360, HK2, AT3G57880, AT5G27920, AT3G27200, AT4G01670, BCAT4, AT4G34215, AT3G63040, AT2G40820, AT2G44430, AT3G55890, NF-YA2, AT5G50345, LCR14, SRO1, AT2G19893, AT4G34770, AT1G22540, ASIL1, RLP3, AT1G55805, PEN1, AT1G32172,
CYP83A1, UNE9, AT3G02890, AT5G19670, CHR11, SUS4, AT1G47330, AFB2, DSEL, AT1G21770, AT3G04010, AT4G03380, AT4G24910, AT1G62045, ZFP8, UBC30, BPC6, SWEET9, AAP2, AT1G44990, AT2G21185, OCT1, GRF7, AT5G13920, AT1G56555,
AT1G03830, BAG3, AT3G17380, NAP12, AT4G00250, ERF12, AT3G17620, AT5G10160, AT1G65710, ULT1, AT3G25660, MIR169n, AT4G04745, AT3G61320, AT4G32760, AT3G18250, LCR82, AT1G55210, SNAP33, TOPP1, PRB1, AT3G53860, AT2G16980, AT3G57280, AT5G10200,
AT1G21470, CYP709B3, AT2G34910, AT3G60340, AAE16, RXF12, AT2G26780, AT1G67635, ABCG20, AT2G46160, AT2G41450, AT2G23450, WIH2, AT1G16830, AT4G24060, AT3G16900, ATPMEPCRB, AT2G43440, AT5G08075, AT2G04230, MYB25, bZIP19, AT5G06670, AACT1, CHX6B,
RAD23C, AT4G15020, AT4G20030, AT1G50140, AT1G03620, MAPR3, AT3G54980, AT2G37480, AT2G41470, HAK5, cPT4, SYN2, AT3G49950, AT1G53790, CER1, AT3G12470, AT2G35380, AT5G16720, AT3G04020, AT3G10290, PDLP3, AT4G00350, POR, UMAMIT1, ABO5,
RWP1, AT5G44290, ABCB26, AT1G21740, AT3G03280, AGL61, AT1G31500, PBRP, GGT1, AT1G28250, QQT1, UGE2, AT1G29540, AT4G32390, AT1G73820, AT1G17350, AT2G19710, LHCB2.2, AT2G45590, AT1G47980, AT2G44130, AT5G16040, AT2G23400, RPS10B, SLY2,
CYP81F4, AT1G63295, SYP131, AT4G27130, FIP2, AT2G24834, LAX2, AT3G58260, BGLU36, CYP71B31, AT2G17043, AT1G48190, AT2G01460, KCS2, AT5G35732, AT1G27490, AT2G41040, PELPK2, AT3G60710, AT3G22910, AT2G42150, AT5G64650, AT5G46630, AT3G61680, AT1G20310,
PAE2, AT1G64190, SWI3B, UGT73B4, LUP1, RVE2, Tic62, MAC5C, UBC17, AT2G29340, AT3G09310, AT1G15740, AT1G65907, AT1G64330, AT2G41610, AT5G63640, AT5G63280, AT2G45040, AT3G18952, AT4G25930, AT2G25800, THA2, AT4G32750, IRX15-L, PDF2,
NAPRT2, CKS, AT3G55070, AT5G51770, LCD, UPS2, JAZ10, ATSPO11-1, EDR2, AT2G22420, AT1G50270, AT4G13100, ISU2, AT4G11911, SNL6, PPT1, AT5G38580, RLP38, RPN13, AT3G19370, AT3G16960, AT1G48280, PSK2, AT5G53330, NUDT7,
AtRZ-1b, AAC1, RR23, AT2G45700, AT2G34170, INT2, SBI1, AT5G22700, AT1G64370, MMZ1, AT5G12890, AT1G13520, AT4G12290, WRKY21, AT3G32905, DRP3A, VIP4, AT3G27910, AT1G05550, AT2G40510, AT1G45229, AT2G46230, SHP2, AT5G08139, FT1,
FC1, AT3G09010, TBL26, AT1G79970, UBQ3, SKdZeta, KUP11, FAD2, FLN2, AT3G06970, AT4G23110, AT2G20597, AT3G04545, PUB38, ISPF, AT5G53810, AT1G76350, POB1, AT2G40008, GCL2, AT5G02090, GLR1.3, ASAT1, PLC1, cPT5,
AT5G59130, CYP705A12, AT3G28480, AT1G72416, GLR2.8, AT4G35655, AT2G31590, AT1G75530, B120, AT1G69150, AT3G44800, BZIP24, AT2G33720, AT5G24760, AT5G49138, LpxD1, TAPX, BUB3.1, AT1G27580, AT3G03700, AT4G32970, VPS2.2, SOS5, AT3G05725, GH9B17,
AT3G41768, AT4G25845, VAMP714, AT1G21950, ASG8, AT3G10116, AT1G65720, AT5G48385, AT3G15010, ZIP2, AT3G27390, AT1G13635, VEP1, PHI-1, FHY3, AT3G50990, AT4G24975, AT2G31141, BEE1, AT5G49800, AT3G62960, ATXR6, AT4G25980, AT5G25170, AT3G19630,
AT2G37370, CB5-B, AT3G28040, EFE, B70, ACHT4, AT2G22030, AT2G02970, PP2A-2, SRS2, CYP81D8, AT5G01849, AT2G30650, ENODL15, ABA4, SRD2, PA200, AT3G52060, AT5G05050, Tic20-V, COL3, CYP81D5, AT1G64255, MYB69, AT1G75550,
AT2G07290, APY2, PAP28, SERK5, LAC1, AT5G57410, SKOR, AT5G55320, AT1G72240, MYB42, AT1G63070, SKP2A, AT5G20820, cpHsc70-2, ACLA-1, AT1G65870, LYK2, SCRL6, AT2G14110, AT1G31730, MES15, AT2G25370, AT3G07720, AT3G51720, AT4G18860,
AT5G62580, TPK2, IPT1, AT2G41473, AT4G01883, AT3G03140, M17, AT5G67385, NCLPP7, AT4G18810, SESA1, AT2G41170, AT1G75810, AT2G27430, ABF1, FRO1, PUP15, AT5G50012, RANBP1, AT1G33265, AT5G02240, AT1G62978, WRKY42, AT2G15580, HMT3,
AT4G16141, WRKY56, AT1G73160, AT3G51250, SEP3, CAF1a, AT1G15400, AT5G34828, AT3G06470, 4CL3, UVR8, TT2, HAI2, ACR11, AT1G72580, AT1G44478, AT3G57570, AT5G06730, AL2, RIP4, AT5G51800, AT1G22470, KAI2, AT4G36032, AT1G63100,
AT3G03180, AT4G08630, AT3G25810, MYB77, ALDH3H1, AT5G60580, AT5G03970, AT5G26262, AT3G13335, ACLB-1, cwINV4, AGD1, CK1, CER9, LRB1, RAP2.11, PSK6, EDA4, AT3G06000, AT5G07675, AT5G39220, SEC6, SOS3, PIRL6, AT4G08170,
AT1G29850, AT2G27060, AT4G18850, AT5G49334, AT5G19740, PnsB5, AT1G06990, AT4G23680, AT3G52105, UBC16, AT3G50120, AT5G52330, AT5G07322, WRKY2, AT5G18720, NUB1, CKA1, iqd15, PAP27, AT3G45160, NRPD2A, AT5G51845, DDB2, AT3G05670, BCCP2,
AT4G01355, AT5G43745, AT1G62160, RAB8, AT2G43640, IPK2BETA, AT3G54804, AT4G38520, AT1G79710, SQD1, AT2G40070, AT3G56210, AT5G47435, AT3G22070, AT1G07450, AT1G75166, AT4G22490, AT1G16000, AT4G02485, AT1G47610, AT1G07270, AT2G23780, CYP705A2, AT1G06630, NDA2,
AT3G20015, AT4G28000, AT2G48130, RBL5, AT2G43871, AT2G42230, CLE7, XTH1, AT5G04347, GER1, AT5G28821, AT1G15415, VAMP725, CHX6A, AT4G02300, MLO11, CJD1, AT1G58310, RMA2, AT3G58570, AT5G38730, PMT6, AT3G06760, AT5G38160, AT3G25580,
CCD1, AT5G52150, AT4G03260, DCP5-L, AT5G01440, AT5G16160, AT5G56260, AT4G40011, NF-YA3, AT2G45810, AT5G05640, AT1G47395, MUB6, AT3G23460, AT5G44300, CRN, AT5G41590, AT3G51640, AT5G10620, AT5G41110, LD, SNOR37-2, AT5G53570, IMPL2, OBP1,
AT1G08340, AT1G10100, AT1G10980, TBL21, AT1G33890, AT3G48070, Tic20-IV, UGT71C3, AT5G55450, AT3G18773, AT3G49668, AT1G23240, GSTF5, AT1G16860, SCPL13, VDAC2, cPT9, AT1G48400, AT1G64870, AT3G61690, AT1G62150, AT4G39235, ATERDJ2A, AT5G48335, RAB7B,
AT2G30150, TGA4, AT3G45190, SDR2, SIEL, CPN20, AT3G03773, AT3G50337, AT1G68440, AT5G51920, XTH5, AT2G32280, AT5G46810, AT1G15410, LOV1, MEE45, AT1G15170, EMB3108, AT4G15630, AT3G16190, AT1G06790, AT1G51790, AT4G24370, BOU, AT5G08060,
BBX19, AT3G55390, COPT5, FTA, AT5G43535, MIR413, AT1G23450, AT5G44400, RRTF1, AT1G05730, AT1G18280, XTH2, AT2G44510, AT2G21980, AT2G05920, AT1G56400, AT1G47280, SPPL2, AT5G26690, UBP27, AT5G18550, ESP, RAN4, HSK, AT1G44740,
KUP6, AT2G26970, LRX3, BBD1, AT3G57910, AT1G67328, OVA2, AT2G42660, AT5G54520, AT3G53650, EXL4, AT3G50620, AT1G48460, SIGC, AT1G01210, IQD3, AT4G26670, PAA2, WRKY19, YLMG1-2, AT3G13226, AT3G16555, AT4G24070, AT1G32920, PERK12,
AT2G27385, AT1G80960, AT5G53820, UCC1, AT1G06010, AT1G01355, RTFL15, PTAC18, AT5G49050, DEL1, AT4G20820, AT2G26600, CTF7, AT3G46901, AT3G62336, AT2G18630, AT2G21300, D-CDES, AT1G08400, SCO3, AT1G73980, AT2G48030, AT2G18850, CYCP1;1, AT3G45770,
AT5G35320, AT5G38720, AT3G54680, FKBP12, AT3G52490, CHR24, RALFL26, ATX1, FRO3, AT5G27870, MES16, AT1G72820, AT3G45242, GAUT12, EIF2 BETA, AT4G38050, PSBP-1, TT16, AT4G25885, AT3G01400, AT1G50930, AT1G10300, AT5G23680, SURF1, AT3G21475,
AT1G71810, AT1G02952, SNRK2.7, AT3G30160, ZF1, AT3G07760, AT2G38152, AT1G75163, AT1G05860, LTA2, AGL95, AT1G20490, AT5G45360, ACBP6, AT4G17620, AT1G77480, AT1G50750, AT2G01130, AT1G10747, AT2G33175, NPGR2, UGT89B1, BCDH BETA1, AT5G18310, AT2G01740,
AGL21, AT4G21902, EMB2763, AT2G14692, AT3G48940, ATE1, KCS12, TPX2, AT5G47700, AT5G37620, ECT6, AT3G06620, PUB13, AT3G15080, KPL, AT1G53260, AT4G21630, CKL2, AT1G55915, ADR1, AT5G18760, SGR2, AT1G73550, MIR166f, AT2G18938,
RGTA2, AT1G21440, AT2G36280, AT2G18370, AT3G55910, AT5G48270, AT2G38823, PPC1, AT3G55700, AAP8, AT2G41360, AT3G22250, AT2G42170, CYSC1, AT2G01913, RRA1, AT3G56410, AT2G21360, AT1G47970, PSAT, AT2G22750, AT3G44326, AT5G67490, AT5G51910, AT2G39490,
AT1G22060, AT1G70130, AT4G32190, ELF4-L4, EMB269, CBL3, AT4G13860, CFM2, AT1G49990, AT5G51510, AT1G62530, AT4G22530, AT5G07400, CLPC1, AT1G23724, ALDH5F1, LAP1, RBL1, AT2G30930, AT1G64583, AT4G20350, SIS, AT1G49250, AT3G17070, AT5G41660,
AT1G77260, AT5G66050, AT1G61490, SETH5, AT1G65483, AT3G45555, GLIP1, AT3G55900, AT1G13310, AT5G22840, OTP82, AT1G09410, AT5G18840, AT1G02870, AGP6, SS2, AT4G08360, CKB2, CSLA11, SEC15B, ATH9, AT1G61270, AT4G19980, BEH2, ILL6,
AT2G44280, AT1G05060, AT4G35080, AT1G49015, AT1G63140, CLPB3, AT5G19890, AT1G30820, AT4G17680, AT5G54148, FBA6, AT1G72180, XBCP3, scpl25, AT1G22700, ABCB21, AT4G17350, AT5G14160, DCL2, AT4G36170, AT3G60780, AT4G08330, AT5G27967, RPS17, AT1G22630,
AT4G27380, AT3G54880, AT5G55950, AT1G28100, AT4G08640, GLX2-5, AGT2, PMR6, KEA1, AT1G14688, LSH6, AT5G52810, AT3G55230, AT2G30730, SAP130b, IRX1, HEMD, AT3G27555, AT5G66052, AT3G54360, OFP4, AT1G80520, PR1, CRLK1, MPC,
AT5G48960, AT5G52880, QRT3, TPR1, AT2G42835, AT4G13220, AT2G28330, MIR162b, AT3G57400, AT1G16940, MYB89, AT1G69190, AT1G17970, AT2G38950, AT2G43540, AT1G60060, AT5G54700, AT5G46600, TRX-M4, AT1G44010, AT1G02020, CPC, MYB27, PEN2, RUL1,
UGT88A1, PMH1, ZAT, FLA16, AT5G14770, CSTF77, AT4G03600, NAC025, SWI3C, AT4G37290, ORP1B, AT1G66110, AT2G42100, OFP2, LUL4, AT1G02420, AT1G18720, AT5G53750, AT5G22550, TK1b, AT4G17430, NFD6, AT3G21215, AT4G15545, ADH1,
AT5G10580, AT1G72175, MIR169e, MED6, DEG3, AT3G15536, AT5G20180, AT3G01380, AT5G24340, AT5G44350, HAG2, PHT3;1, NFS1, AT3G23860, AT5G65750, AT1G57700, AT1G13610, AT1G06560, PAP14, PMSR3, AT2G20921, LACS9, AT1G04850, AT5G43930, AT4G29735,
AT3G03776, GR-RBP3, RD26, LTL1, AT3G55060, AT1G04210, LSM1A, AT5G06890, AT2G24650, AT3G50030, AT3G05770, FMO GS-OX5, TTG2, AT1G03610, AT1G48690, ACA3, AT2G01023, AT5G52840, AT4G14345, AT4G32670, AT1G50620, AT5G37790, AT1G26300, AT1G65830, AT5G50740,
AT5G43695, AT5G09840, AT2G31432, AT4G39130, CYP82C3, AT3G07930, TT4, AT4G18940, AT5G42895, AT3G61723, AT4G05095, AT3G61310, PP2-B5, AT5G46310, PHF1, GASA5, SWEET14, BRG3, CCR1, DML1, AT5G62200, AT5G47510, AT2G16990, AGP19, AT1G41880,
AT1G02210, AT5G09580, AT3G06105, AT5G43690, AT1G55535, AT3G01325, AT4G11970, AT1G07220, AT2G39640, AT5G19440, AT1G16870, AT5G65030, AT4G09190, AT3G45245, AT3G55672, AT5G49500, AT3G09450, AT3G53370, AT1G18270, YAO, AT4G20250, ATSAC1, AT1G69420, PGI1, PEX11B,
YLMG2, SBE2.1, ATMAP65-6, AT1G54840, AT1G20015, AT5G65560, AT3G22057, AT3G57790, AT5G01015, AT1G68110, AT5G48530, NAC096, LBD32, AT1G10820, AUD1, AT5G28237, CYP708A2, MPK14, AT5G06030, LAS1, AT2G36240, PLIM2a, AT3G18870, AT5G66500, AT4G27570,
IREG3, LTI78, AT5G42000, VPS34, AT2G20440, AT3G59000, SYP21, PIP1C, AT1G48390, EIF4A-2, RRP4, RBK2, AT5G39010, UGT73B2, AT1G30320, AT3G62050, AT5G18370, sks5, ECT3, AT5G02550, AT3G01410, AT1G63290, AT2G33705, RHA1, AT4G14650,
AT5G36100, MYB49, AT1G47940, FRB1, AT2G21220, AT2G41600, AT1G32090, AT5G11225, AT1G14225, MKK10, AT2G19000, AT4G03566, DRP4C, ALAAT2, SPP, AT3G23255, ZIP3, ECT1, AT3G52240, ANX1, MEE3, RECQL2, UNE18, AT1G56710, AT2G25670,
AT3G58330, TRA2, AT3G10080, ALIS5, AT1G60560, FOA1, AT4G31830, VAP27-2, CYP96A2, AT3G11780, AT4G32510, CYCP3;2, AT2G05500, AT3G58140, AT1G50100, AT1G69030, AT1G11925, AT3G59650, AT3G62430, RBP47B, AT5G28931, AT3G56590, NFXL1, AT4G16630, TIM44-2,
AT5G62998, CRK31, AT5G17410, AT3G48060, THO7, TPX1, DSS1(V), AT1G51310, OTP70, AT1G33270, GATA11, AT4G15980, AT4G39530, AT3G55180, SPL2, AT1G01500, AT4G38552, HIPL2, LAC12, EMB2753, GC1, ADT1, AT1G49470, AT4G34090, AT2G39710,
G6PD5, TLP10, MYB60, AT3G23570, AT4G32120, DDB1B, TET2, AT5G38050, AT2G31210, AT4G13650, AT3G62140, AT4G20320, AT1G53543, AT2G44820, NFD5, AT3G12050, AT5G43100, AT1G75580, RR20, AT3G30705, AT1G51055, AT1G03540, AT5G27930, CYP93D1, AT1G17830,
iqd17, AT2G01720, AT3G25233, ERF1, AT5G47710, MHK, NRAMP1, AT1G57770, AT3G26935, AT2G43760, S1P, AT1G53210, ASG7, AT1G55590, WOX14, SULTR1;2, AT3G02610, CRK, AT1G24010, OFP15, AT1G73350, AT5G20120, AT1G50730, CPK18, AT3G25270,
AT5G65900, SAC3C, LBD11, AT4G37295, AT5G58160, MPK9, AT1G03040, RECQSIM, AT1G69610, AT4G28450, MGT7, PSRP2, MEE47, AT5G09755, AT5G58530, AT5G50830, MS3, AT1G58110, AT2G14870, LCR12, RLP33, ABCG1, SYP132, AT2G37030, NIP2,
AT3G51057, TCP17, PLDALPHA2, AT3G06665, AT2G13350, IQD20, SnRK1.3, PRA1.B4, EXO70G1, CYP77A9, HIT1, AT3G62260, AT1G78480, CYP79A2, FES1, WNK2, CRK40, AT2G41640, EXPA18, AT5G11020, AT4G32100, AT1G26640, CASP4, STY8, AT1G07485,
ANK1, AT2G20450, SRG1, AT2G47660, AT2G15860, ECA2, AT3G60560, AT5G53420, PMI15, AT1G60890, CBP20, AT4G09649, AT5G19880, NSH3, AT5G44570, AT5G25290, AT4G13620, AT2G21200, AT4G29700, AT5G16810, AT3G01880, AT4G11177, ICU2, AT1G47900, PDF1A,
AT3G20430, AT5G04050, YSL7, AT1G05540, AT1G77520, AT2G18600, PAE1, AT3G48570, AT3G51990, ERD15, CYCD7;1, AT4G15010, TBP1, AT1G01350, IRE1A, AT3G19810
